Relations of Homo sapiens DHX29 in MSigDB transcription factor motif sets, through Pathway Commons

DHX29 has its expression controlled by DBP; E4F1; FOXA1; NR3C1.